GO0032332 positive regulation of chondrocyte differentiation
Mus musculus, miEAA, miRWalk GO mature

microRNAs (28):
mmu-miR-23b-3p, mmu-miR-135a-5p, mmu-miR-223-3p, mmu-miR-34c-5p, mmu-miR-205-5p, mmu-miR-27b-3p, mmu-miR-26a-5p, mmu-miR-23a-3p, mmu-miR-190a-5p, mmu-miR-181a-5p, mmu-miR-136-5p, mmu-miR-24-3p, mmu-miR-140-5p, mmu-miR-7b-5p, mmu-miR-217-5p, mmu-miR-338-3p, mmu-miR-211-5p, mmu-miR-324-3p, mmu-miR-218-5p, mmu-miR-30c-5p, mmu-mir-137, mmu-miR-204-5p, mmu-miR-2861, mmu-miR-9-5p, mmu-miR-133a-3p,
mmu-miR-219a-5p, mmu-miR-145a-5p, mmu-miR-124-3p
